# SGMS1-AS1

Organism: Homo sapiens
Source: Enrichr library lncHUB lncRNA Co-Expression
Set type: genes whose expression correlates most with the named gene across public RNA-seq samples
Resource: https://amp.pharm.mssm.edu/lnchub/

Genes (100):
ZNF493, ZBTB37, TOGARAM1, STXBP4, COX15, CCDC30, DNAJC27, RBM43, RCOR3, CTSO, POLI, PCMTD1, POLK, EFCAB6, RSPH3, BCLAF3, CENPC, LNPEP, IKZF5, BICRAL, PCYOX1, ATG2B, ZNF280D, THAP6, MTR,
BBOF1, EPM2AIP1, AFF1, RBL2, GOLGB1, UBR3, IFT88, CREBRF, CYB5D1, UTRN, ANK3, ZNF429, ANKHD1-EIF4EBP3, DTWD2, TBCK, ZNF441, ZNF37A, ZNF33A, CNOT6L, MON2, MIGA1, WDFY3, DNAJC16, SKIC3, BLTP1,
TMEM245, NUDT12, ZBTB44, ANKRD12, PTGR2, STAM2, GCC2, NBR1, FBXL4, FNIP1, CARF, ARID4A, PGGT1B, CEP120, SYNJ2BP, SPG11, ZNF33B, CBR4, OGA, ZNF19, ZXDA, ZNF546, ANKAR, KLHDC1, PURA,
TMEM192, METTL14, LRBA, TRIP11, ZFAND4, BORCS7, PCBD2, ZFP14, MBD5, SEPSECS, MARF1, GIGYF2, TMED8, BBS1, PCF11, ZNF782, WDR31, MLH3, AFF4, TGOLN2, NHLRC2, MYO9A, ZNF396, ZC3H6, ARHGEF12
